Organism: Mus musculus
Source: miEAA, GO Annotations indirect mature

microRNAs (8):
- mmu-miR-188-3p
- mmu-miR-344d-3p
- mmu-miR-344e-3p
- mmu-miR-369-3p
- mmu-miR-374b-5p
- mmu-miR-410-3p
- mmu-miR-669f-3p
- mmu-miR-673-5p

microRNA set: regulation of chorionic trophoblast cell proliferation (GO:1901382)
